Organism: Homo sapiens
Source: DISEASES (Jensen lab), knowledge channel; confidence from 1 to 5

Genes annotated directly: confidence 5, MedlinePlus (6):
DLL3 HES7 LFNG MESP2 RIPPLY2 TBX6

Term: spondylocostal dysostosis
A dysostosis that results in abnormal development located in vertebrae or located in ribs. The bones of the spine do not develop properly, which causes them to be misshapen and abnormally joined together.
Identifier: DOID:0050568
Synonyms: costovertebral segmentation anomalies; spondylothoracic dysplasia
Parent terms: is a spinal disease; is a dysostosis
